# PMC4048223-pone.0099372.s002.xls-T Vs N up-Unnamed 41

Organism: Homo sapiens
Source: Enrichr library Rummagene signatures
Set type: gene sets mined from supplementary tables of open-access papers
Resource: https://rummagene.com/

Labelled up (173):
ZNF286B, HCST, UGP2, TMEM255A, MACROD2, ANKRD44, ZNF609, ARHGEF38, H2AC19, ARHGAP1, INPP4B, DNAH6, MAP7, DISC1, CEMIP2, PTPN11, PTPN14, ATG12, ADARB2, PLD5, DHDDS, TMEM140, ST7, HMGB1, OSBPL9,
IFIT2, SUCO, VMP1, ITGB2, CPB2, DOK2, ZNF804A, C3, SHANK2, CLDND1, ACSL1, SLC16A1, ERG, PPP1R35, HNRNPK, EZH1, KEL, CEP57, ZNF286A, BTBD19, NCOR1, GPR85, SUCLG1, LHX8, GATD3,
BBIP1, NAT14, SHROOM2, PCGF1, RAB11B, KCNQ1, DMTF1, LBX2, TCEA3, RNASEK, KLHL8, ZCCHC7, KMT2E, ITGBL1, USPL1, MED15, MAP3K14, SPATA32, ELMO1, WHR1, CHD3, MAP2K1, METTL15, METTL15P1, UBE2B,
SOX12, SNCAIP, SHOC2, ADGRG2, ARFGAP1, ITCH, FILIP1, PXDC1, ULK2, PHKA2, CEP85L, MED14, TRIM39, ZC3H13, WDR70, GFRA2, ATG10, SETDB1, FGD4, NIPBL, CEP152, YBEY, MEIOC, ATP8A1, ACAA2,
RAP1A, NRSN2, TBK1, FAM169A, EMX2, QSOX1, NR1I2, DNASE1L1, SERPINE3, NETO1, ACACA, STMN1, EIF4E3, RBL1, CYREN, PDSS2, H2AC18, TNXA, TRIM59, HOXB9, PRKD3, LONP2, NEK2, SMARCD3, TSNAX,
RASGRF1, TUFT1, MOCOS, PDCD4, KCNMB3, PDE4DIP, OGT, FAM149B1, PRKCE, OR2L13, CHKB, AKIRIN2, GHITM, MLANA, RAB3GAP2, INPP5F, MTERF1, NUP50, BRD4, PTK7, DIAPH1, SSC5D, EFHD2, STAU1, TNXB,
MTHFS, CCNC, FYB1, TMEM243, IFIT3, CYFIP2, PBX1, ZFHX2, ERICH6, BRI3, USP24, MUSK, SERPINB2, TRIM47, SACK1A, GATAD2B, SIK2, TIAL1, SPNS3, ABL2, ECSIT, KLHL2, LY6E

Study: PMC4048223
